Tnfaip1
Mus musculus, miEAA, miRTarBase mature

microRNAs (7):
mmu-miR-129-5p, mmu-miR-380-3p, mmu-miR-223-3p, mmu-miR-7b-5p, mmu-miR-181a-5p, mmu-miR-494-3p, mmu-miR-3078-5p
